Organism: Candida albicans SC5314
Source: Gene Ontology annotations
Aspect: biological process
Evidence codes: IEA electronic annotation

Genes annotated directly (1):
- CAALFM_C103470CA (putative serine/threonine protein kinase): acts upstream of or within, IEA

Further genes annotated to more specific terms (1):
BNI1

GO term: protein localization to cell division site
A cellular protein localization process in which a protein is transported to, or maintained at, the site of cell division.
Identifier: GO:0072741
Synonyms: protein localisation to cell division site
Parent terms: is a intracellular protein localization
Child terms with annotated genes: protein localization to actomyosin contractile ring (1)
